Organism: Rattus norvegicus
Source: miEAA, GO Annotations indirect mature

microRNAs (1):
rno-miR-92a-3p

microRNA set: dendritic spine development (GO:0060996)
